Organism: Homo sapiens
Source: Enrichr library Rummagene transcription factors
Set type: gene sets mined from supplementary tables of open-access papers
Resource: https://rummagene.com/

Genes (266):
VDAC1, TUBA1B, CBLB, GAMT, ITGB2, STX3, VASP, CD63, TUBB, BZW1, TANK, S100A6, EEF1B2, IDH2, HCST, HLA-DRB5, H4C5, CSF2, CSF1, GBP2, HOPX, RALB, SATB1, IL2RG, SEPTIN11,
SDCBP, ARL2, NKG7, PRF1, SERPINB9, METRNL, DUT, ESD, HLA-DQA1, RPL22L1, SRGN, HLA-DQB1, BHLHE40, GNG2, IL13, HPGD, HSP90AA1, GZMB, IL2RB, H4C11, ARL4C, ITM2B, FURIN, STAT1, C1QBP,
CD55, TNFRSF18, GZMA, ANXA2, TPM4, CTSD, IMPDH2, PRDX1, HSP90AA4P, CCL4, KLRD1, BATF3, GNPTAB, H4C3, HLA-DRB4, PTMA, MYDGF, GOLIM4, HSPE1, RPLP0P6, H4C1, HLA-DRA, RUNX3, GBP3, RAB11FIP1,
CD96, CREM, RORA, CD52, NCOR2, SH2D2A, H4C12, RNF19A, JUN, SLAMF1, H4C6, PHLDA1, GRAMD1B, HAVCR2, RPL7A, CYC1, CTSC, LTB, IGFLR1, CTSW, DUSP5, IFITM3, PSAP, HMGA1, MAP3K8,
CD40LG, ETS1, H4C15, HLA-DRB1, ANXA2P2, CST7, RASGRP1, SQOR, PRMT1, EIF5AL1, TAP1, S100A11, KLRK1, ANXA5, CXCL10, MGST3, H4C16, CD3D, HLA-DRB3, STAG3, CTLA4, PPA1, HSPD1, CD7, FASLG,
CCL4L2, HMGN5, EIF5A, CD8A, LGALS3, ACAT2, BCL2L1, SH3BGRL3, GPR171, ITGB1, CDK6, SELENOK, FUT8, H4C13, FSCN1, ACTN4, IER5, CD99, KDM5B, H4C8, CD2, H4C4, RPS17, FAM3C, GADD45B,
AHI1, NDFIP2, ANKRD12, HLA-DQA2, TPRG1, CAMK1, NME1-NME2, AIF1, NME2P1, REEP5, CD74, PSME2, ID2, HLA-DQB2, NME2, CLEC2D, LAG3, TNF, MDH2, CCL4L1, IFNG, IFITM2, RPL36, DOK2, LMNA,
H2AZ1, CD82, JUND, SQSTM1, ALOX5AP, SOCS1, PRDX3, CCR7, MRPS26, CYP1B1, TNFRSF9, LDHB, STK17B, CFLAR, CXCR6, ARL6IP5, MAF, MSN, H4C14, CCL18, HSPA5, PRDM1, BIRC3, FDFT1, CCL5,
GLIPR1, EVI2A, RPS18, TIMD4, TNFRSF1B, GBP1, MTSS1, LTA, LGALS1, GATA3, SERPINB6, CCL3, EFHD2, PSMB10, HMGB2, GZMH, PSMB9, ADAM19, CD44, CKLF, CCT7, HTATSF1, GYPC, NFATC3, ADA,
TCF7, NDFIP1, PTPN7, S100A4, GRHPR, RPLP0, NAMPT, TNFSF10, FLNA, FDPS, FAM162A, PSME1, KLRC4-KLRK1, DDIT4, HLA-DMA, SLC75A1, AHNAK, BTG2, GPAT3, RPS2, H4C2, ZBTB32, CTSB, SPINT2, CD59,
PTPRC, EIF4EBP1, HIF1A, IL2RA, H4C9, CCL3L3, ENTPD1, CCL3L1, RDH10, PHGDH, PSIP1, SLA, PSMB8, SAMSN1, JARID2, ATP8B4

Set: PMC10257143-NIHMS1902477-supplement-Data File S1 Raw Individual-Level data.xlsx-scRNAseq TCF7 Vs HAVCR2 CD8-Analysis Of Differential Gene Expression From scRNAseq TCF7 CD8 Vs HAVCR2 CD8 TCF7
Study: PMC10257143
